Organism: Homo sapiens
Source: miEAA, GO Annotations indirect mature

microRNAs (164):
hsa-miR-6125, hsa-let-7b-5p, hsa-miR-6800-3p, hsa-miR-4684-5p, hsa-miR-4634, hsa-miR-3196, hsa-miR-7159-3p, hsa-miR-3180, hsa-miR-3926, hsa-miR-3129-5p, hsa-miR-4735-3p, hsa-miR-4685-5p, hsa-miR-508-3p, hsa-miR-663a, hsa-miR-6741-5p, hsa-miR-9-5p, hsa-miR-15a-5p, hsa-miR-6893-5p, hsa-miR-5691, hsa-miR-6847-3p, hsa-miR-4722-5p, hsa-miR-1908-5p, hsa-miR-4786-5p, hsa-miR-219b-3p, hsa-miR-425-5p,
hsa-miR-769-5p, hsa-miR-199a-3p, hsa-miR-8085, hsa-miR-6778-5p, hsa-miR-4695-5p, hsa-miR-6134, hsa-miR-335-5p, hsa-miR-1915-3p, hsa-miR-548s, hsa-miR-6511a-3p, hsa-miR-3918, hsa-miR-4644, hsa-miR-32-3p, hsa-miR-6511b-3p, hsa-miR-6808-5p, hsa-miR-6730-5p, hsa-miR-98-5p, hsa-miR-18a-5p, hsa-miR-7977, hsa-miR-658, hsa-miR-6816-5p, hsa-miR-6788-5p, hsa-miR-7110-3p, hsa-miR-3675-3p, hsa-miR-6807-5p,
hsa-miR-651-5p, hsa-miR-3194-3p, hsa-miR-361-3p, hsa-miR-16-5p, hsa-miR-6771-3p, hsa-miR-6748-5p, hsa-miR-30e-5p, hsa-miR-4270, hsa-miR-199b-3p, hsa-miR-545-5p, hsa-miR-1184, hsa-miR-30c-2-3p, hsa-miR-3615, hsa-miR-24-3p, hsa-miR-654-5p, hsa-miR-642b-5p, hsa-miR-15b-5p, hsa-miR-185-5p, hsa-miR-6736-3p, hsa-miR-26b-5p, hsa-miR-214-5p, hsa-miR-3934-5p, hsa-miR-516a-5p, hsa-miR-6787-5p, hsa-miR-3159,
hsa-miR-4757-5p, hsa-miR-4284, hsa-miR-5189-3p, hsa-miR-6811-3p, hsa-miR-940, hsa-miR-4435, hsa-miR-30c-5p, hsa-miR-6873-3p, hsa-miR-6744-3p, hsa-miR-1307-3p, hsa-miR-7847-3p, hsa-miR-302f, hsa-miR-323a-5p, hsa-miR-6499-3p, hsa-miR-6851-5p, hsa-miR-197-3p, hsa-miR-6807-3p, hsa-miR-362-5p, hsa-miR-4714-3p, hsa-miR-4266, hsa-miR-383-3p, hsa-miR-217-5p, hsa-miR-500a-5p, hsa-miR-588, hsa-miR-6731-5p,
hsa-miR-3907, hsa-miR-148a-3p, hsa-miR-331-3p, hsa-miR-377-5p, hsa-miR-30b-5p, hsa-miR-509-3-5p, hsa-miR-615-3p, hsa-miR-4482-3p, hsa-miR-6514-3p, hsa-miR-744-5p, hsa-miR-5702, hsa-miR-6817-3p, hsa-miR-7854-3p, hsa-miR-876-3p, hsa-miR-541-3p, hsa-miR-4695-3p, hsa-miR-195-5p, hsa-miR-652-3p, hsa-miR-6728-3p, hsa-miR-455-3p, hsa-miR-9500, hsa-miR-4779, hsa-miR-3689d, hsa-miR-25-5p, hsa-miR-6805-3p,
hsa-miR-324-3p, hsa-miR-4306, hsa-miR-4795-5p, hsa-miR-3187-3p, hsa-miR-6761-5p, hsa-miR-6878-5p, hsa-miR-211-3p, hsa-miR-92a-2-5p, hsa-miR-4441, hsa-miR-155-5p, hsa-miR-4701-5p, hsa-miR-4768-3p, hsa-miR-6787-3p, hsa-miR-6849-3p, hsa-miR-30a-5p, hsa-miR-6769b-5p, hsa-miR-500b-5p, hsa-miR-6086, hsa-miR-6858-3p, hsa-miR-4418, hsa-miR-6754-5p, hsa-miR-1208, hsa-miR-509-5p, hsa-miR-3190-5p, hsa-miR-6764-5p,
hsa-miR-3180-3p, hsa-miR-6769a-5p, hsa-miR-7156-3p, hsa-miR-6880-5p, hsa-miR-3194-5p, hsa-miR-6516-5p, hsa-miR-18b-5p, hsa-miR-1827, hsa-miR-2355-5p, hsa-miR-665, hsa-miR-30d-5p, hsa-miR-1233-5p, hsa-miR-6837-5p, hsa-miR-30c-1-3p

microRNA set: HOPS complex (GO:0030897)
